# combined cellular and humoral immune defects with granulomas

Organism: Mus musculus
Source: Alliance of Genome Resources disease annotations
Evidence codes: IEA electronic annotation

A combined immunodeficiency characterized by combined cellular and humoral deficiencies and multiple granulomas that has material basis in homozyous or compound heterozygous mutation in the RAG1 gene or the RAG2 gene on chromosome 11p12.

Associated genes (2):
- Rag1 (recombination activating 1): implicated via orthology, IEA based on RAG1 (Hsa)
- Rag2 (recombination activating gene 2): implicated via orthology, IEA based on RAG2 (Hsa)

Identifier: DOID:0112253
Synonyms: CCHIDG; CID due to RAG 1/2 deficiency; combined immunodeficiency due to RAG 1/2 deficiency; combined immunodeficiency with granulomatosis; COMBINED IMMUNODEFICIENCY WITH SKIN GRANULOMAS
Parent terms: is a autosomal recessive disease; is a combined immunodeficiency; is a chronic granulomatous disease
